Organism: Macaca mulatta
Source: Gene Ontology annotations
Aspect: biological process
Evidence codes: IEA electronic annotation

Genes annotated directly (2):
- ZFP36L2 (ZFP36 ring finger protein like 2): involved in, IEA
- TGFB2 (transforming growth factor beta 2): involved in, IEA

Further genes annotated to more specific terms (1):
- FUT9 (fucosyltransferase 9)

GO term: somatic stem cell division
The self-renewing division of a somatic stem cell, a stem cell that can give rise to cell types of the body other than those of the germ-line.
Identifier: GO:0048103
Synonyms: somatic stem cell renewal
Parent terms: is a stem cell division
Child terms with annotated genes: neuronal stem cell division (1)
